Porcine circovirus 1: curated Gene Ontology annotations
Source: UniProt-GOA
Evidence codes: IDA direct assay; ISS sequence or structural similarity

host cell nucleus (cellular component, GO:0042025)
- Cap (Capsid protein): located in, ISS

rolling circle single-stranded viral DNA replication (biological process, GO:0039684)
- Rep (Replication-associated protein): involved in, IDA PMID:11162799
